GeneRIF Biological Term Annotations
Organism: Homo sapiens
Source: Harmonizome
Statements describing functions of genes distilled from biomedical publications

## ftoftm
Genes: FTO, RPGRIP1L

## int3
Genes: CD28, INTS3, NOTCH4

## upractivated
Genes: MIR346, TAP1, XBP1

## fsp27
Genes: CIDEC, EGR1, PNPLA2

## cd5559
Genes: CD55, CD59

## rpc5
Genes: POLR3B, POLR3E

## orf6
Genes: KPNA2, KPNB1

## pp2at61
Genes: MAP4K3, MTOR

## virusderived
Genes: MAP3K14, PIGR, TRA, TRB, DCAF1

## surpassed
Genes: CYP2C8, EGFR, VEGFA

## cbfa1runx2
Genes: BGLAP, COL1A1, RUNX2, TWIST1

## mutbrca1
Genes: BRCA1, SPP1

## a2positive
Genes: CKAP5, HNRNPA2B1

## rbck2
Genes: PRKCB, RBCK1

## immobilizing
Genes: CCN1, DLG1, GRIN1, GRIN2B, KCNA5

## emk
Genes: HDAC7, MARK2, MARK3

## cd14highcd16
Genes: CRP, CSF1, TGFB1

## uncommitted
Genes: HSD11B1, MPL, RB1, RBL2, RSPO1

## atf6beta
Genes: ATF6, ATF6B

## ir8
Genes: APOA5, DCN, HNF4A

## cck8
Genes: RELA, SLCO1B3, TLR9, TRAF6

## gug
Genes: EIF4G2, MDFIC, MT-ATP6, PTHLH

## nep2
Genes: MME, MMEL1

## reproducing
Genes: PLK2, SNCA

## iatp
Genes: GZMB, HLA-G, PRF1, TNFRSF8

## lpdattached
Genes: CFH, CFHR1, PLG

## edependent
Genes: CCR3, IL13

## cochlin
Genes: ANXA2, COCH, KCNK2

## cm1
Genes: CYCS, EGFR, NEWENTRY

## nonsigma
Genes: ETV1, YWHAQ

